# PD224521

Organism: Homo sapiens
Source: Probes & Drugs

Targets (5):
- PPO1: biochemical pActivity 5.45
- PPO2: biochemical pActivity 5.45
- PPO3: biochemical pActivity 5.45
- PPO4: biochemical pActivity 5.45
- PSMB8 (proteasome 20S subunit beta 8): covalent; biochemical pActivity 4.19
